Organism: Canis lupus familiaris
Source: Gene Ontology annotations
Aspect: biological process
Evidence codes: IBA biological aspect of ancestor; IEA electronic annotation

Genes annotated directly: involved in, IBA (15):
- CNIH2 (cornichon family AMPA receptor auxiliary protein 2)
- CNIH3 (cornichon family AMPA receptor auxiliary protein 3)
- GRIA1 (glutamate ionotropic receptor AMPA type subunit 1)
- GRIA3 (glutamate ionotropic receptor AMPA type subunit 3)
- GRID1 (glutamate ionotropic receptor delta type subunit 1)
- GRID2 (glutamate ionotropic receptor delta type subunit 2)
- GRIK2 (glutamate ionotropic receptor kainate type subunit 2)
- GRIK3 (glutamate ionotropic receptor kainate type subunit 3)
- GRIK5 (glutamate ionotropic receptor kainate type subunit 5)
- GRIN2A (glutamate ionotropic receptor NMDA type subunit 2A)
- GRIN2B (glutamate ionotropic receptor NMDA type subunit 2B)
- GRIN2C (glutamate ionotropic receptor NMDA type subunit 2C)
- GRIN2D (glutamate ionotropic receptor NMDA type subunit 2D)
- GRIN3A (glutamate ionotropic receptor NMDA type subunit 3A)
- GRIN3B (glutamate ionotropic receptor NMDA type subunit 3B)

Genes annotated directly: involved in, IBA; IEA (6):
- NAPA (NSF attachment protein alpha)
- SLC17A7 (solute carrier family 17 member 7)
- UNC13A (unc-13 homolog A)
- SLC17A6 (solute carrier family 17 member 6)
- NAPB (NSF attachment protein beta)
- UNC13C (unc-13 homolog C)

Genes annotated directly: involved in, IEA (4):
SLC17A8 VPS54 UNC13B NR3C1

GO term: synaptic transmission, glutamatergic
The vesicular release of glutamate from a presynapse, across a chemical synapse, the subsequent activation of glutamate receptors at the postsynapse of a target cell (neuron, muscle, or secretory cell) and the effects of this activation on the postsynaptic membrane potential and ionic composition of the postsynaptic cytosol. This process encompasses both spontaneous and evoked release of neurotransmitter and all parts of synaptic vesicle exocytosis. Evoked transmission starts with the arrival of an action potential at the presynapse.
Identifier: GO:0035249
Synonyms: glutamatergic synaptic transmission
Parent terms: is a chemical synaptic transmission
